Organism: Mus musculus
Source: Gene Ontology annotations
Aspect: biological process
Evidence codes: IDA direct assay; IEA electronic annotation; IGI genetic interaction; IMP mutant phenotype; ISO sequence orthology; ISS sequence or structural similarity

Genes annotated directly (11):
- Fscn1 (fascin actin-bundling protein 1): involved in, ISS; IEA; ISO
- Msn (moesin): acts upstream of or within, IDA PMID:24127566
- Mapk9 (mitogen-activated protein kinase 9): acts upstream of or within, IMP PMID:24127566
- Arhgef5 (Rho guanine nucleotide exchange factor 5): acts upstream of or within, IGI with Rhoa PMID:21525037; IGI with Src PMID:21525037
- Mapk8 (mitogen-activated protein kinase 8): acts upstream of or within, IMP PMID:24127566
- Asap1 (ArfGAP with SH3 domain, ankyrin repeat and PH domain1): acts upstream of or within, IMP (occurs in fibroblast) PMID:17893324
- Il5 (interleukin 5): involved in, IEA; ISO
- Src (src proto-oncogene, non-receptor tyrosine kinase): acts upstream of or within, IDA PMID:21525037; IGI with Rhoa PMID:21525037; IGI with Arhgef5 PMID:21525037; IDA PMID:24127566
- Rhoa (ras homolog family member A): acts upstream of or within, IGI with Arhgef5 PMID:21525037; IGI with Src PMID:21525037
- Csf2 (colony stimulating factor 2 (granulocyte-macrophage)): involved in, IEA; ISO
- Tnf (tumor necrosis factor): involved in, IEA; ISO

Genes annotated directly: involved in, ISO (5):
Palld, Arpc2, Cttn, Lcp1, Arhgap35

GO term: positive regulation of podosome assembly
Any process that activates or increases the rate or extent of podosome assembly.
Identifier: GO:0071803
Synonyms: up regulation of podosome assembly; up-regulation of podosome assembly; upregulation of podosome assembly
Parent terms: is a positive regulation of protein-containing complex assembly; is a regulation of podosome assembly; is a positive regulation of plasma membrane bounded cell projection assembly
Regulates: positively regulates podosome assembly
